Organism: Danio rerio
Source: Alliance of Genome Resources curated wild-type expression
Aspect: zebrafish anatomy

Genes expressed here (51):
- alx1 (ALX homeobox 1): (Segmentation:14-19 somites, RNA in situ) PMID:23059813; (Segmentation:5-9 somites, RNA in situ) PMID:31312422; 2 more
- alx3 (ALX homeobox 3): (Segmentation:14-19 somites, RNA in situ) PMID:23059813
- alx4a (ALX homeobox 4a): (Segmentation:14-19 somites, RNA in situ) PMID:23059813
- alx4b (ALX homeobox 4b): (Segmentation:14-19 somites, RNA in situ) PMID:23059813
- barx1 (BARX homeobox 1): (Segmentation:5-9 somites, RNA in situ) PMID:18590717; (Segmentation:14-19 somites, RNA in situ) PMID:18590717; 1 more
- chaf1a (chromatin assembly factor 1, subunit A (p150)): (Segmentation:14-19 somites, RNA in situ) PMID:34365742; (Pharyngula:Prim-5, RNA in situ) PMID:34365742
- col5a1 (collagen type V alpha 1 chain): (Segmentation:14-19 somites, RNA in situ) PMID:20647059
- crestin (crestin): (Pharyngula:Prim-5, RNA in situ) PMID:30073783; (Pharyngula:Prim-5, RNA in situ) PMID:30424580; 5 more
- disc1 (DISC1 scaffold protein): (Segmentation:10-13 somites, RNA in situ) PMID:19570850; (Segmentation:14-19 somites, RNA in situ) PMID:19570850
- dlx2a (distal-less homeobox 2a): (Segmentation:10-13 somites, RNA in situ) PMID:8625830; (Segmentation:20-25 somites, RNA in situ) PMID:21295280; 2 more
- dmbx1a (diencephalon/mesencephalon homeobox 1a): (Segmentation:5-9 somites, RNA in situ) PMID:31645763
- ednrab (endothelin receptor type Ab): (Segmentation:14-19 somites, RNA in situ) PMID:17166927; (Segmentation:10-13 somites, RNA in situ) PMID:17166927
- egr2b (early growth response 2b): (Segmentation:10-13 somites, RNA in situ) PMID:15977175
- ets1 (ETS proto-oncogene 1, transcription factor): (Segmentation:14-19 somites, RNA in situ) PMID:31645763
- fgf20b (fibroblast growth factor 20b): (Segmentation:10-13 somites, RNA in situ) PMID:21621510; (Segmentation:20-25 somites, RNA in situ) PMID:21621510
- foxd3 (forkhead box D3): (Segmentation:1-4 somites, RNA in situ) PMID:18417109; (Segmentation:1-4 somites, RNA in situ) PMID:18446220; 11 more
- fscn1a (fascin actin-bundling protein 1a): (Segmentation:10-13 somites, RNA in situ) PMID:25607881; (Segmentation:20-25 somites, RNA in situ) PMID:25607881; 1 more
- gata3 (GATA binding protein 3): (Pharyngula:Prim-5, RNA in situ) PMID:34033651
- gch2 (GTP cyclohydrolase 2): (Segmentation:14-19 somites, RNA in situ) PMID:22589745
- gjb8 (gap junction protein beta 8): (Pharyngula:Prim-5, RNA in situ) PMID:35906287
- id2a (inhibitor of DNA binding 2a): (Segmentation:20-25 somites, RNA in situ) PMID:22589745; (Segmentation:5-9 somites, RNA in situ) PMID:22589745; 2 more
- inka1a (inka box actin regulator 1a): (Segmentation:10-13 somites, RNA in situ) PMID:17314132; (Segmentation:5-9 somites, RNA in situ) PMID:17314132
- lhx5 (LIM homeobox 5): (Segmentation:5-9 somites, RNA in situ) PMID:31645763
- LOC101883808 (kelch domain-containing protein 1): (Pharyngula:Prim-5, RNA in situ) PMID:33820883
- mecom (MDS1 and EVI1 complex locus): (Segmentation:20-25 somites, RNA in situ) PMID:16574097; (Segmentation:14-19 somites, RNA in situ) PMID:16574097
- mef2ca (myocyte enhancer factor 2ca): (Segmentation:20-25 somites, RNA in situ) PMID:17574232; (Segmentation:20-25 somites, RNA in situ) PMID:22750409
- mitfa (melanocyte inducing transcription factor a): (Segmentation:14-19 somites, RNA in situ) PMID:10433906
- mycn (MYCN proto-oncogene, bHLH transcription factor): (Segmentation:14-19 somites, RNA in situ) PMID:34365742; (Pharyngula:Prim-5, RNA in situ) PMID:34365742
- nr4a2b (nuclear receptor subfamily 4, group A, member 2b): (Segmentation:14-19 somites, RNA in situ) PMID:22589745
- ofcc1 (orofacial cleft 1 candidate 1): (Segmentation:20-25 somites, RNA in situ) PMID:25963169; (Pharyngula:Prim-5, RNA in situ) PMID:25963169
- pax3a (paired box 3a): (Segmentation:1-4 somites, RNA in situ) PMID:18417109; (Segmentation:5-9 somites, RNA in situ) PMID:18417109
- pax3b (paired box 3b): (Segmentation:5-9 somites, RNA in situ) PMID:18417109
- pax7a (paired box 7a): (Segmentation:20-25 somites, immunohistochemistry) PMID:17554685
- pdgfra (platelet-derived growth factor receptor, alpha polypeptide): (Segmentation:20-25 somites, RNA in situ) PMID:18264099; (Segmentation:20-25 somites, RNA in situ) PMID:26971580; 3 more
- pdgfrb (platelet-derived growth factor receptor, beta polypeptide): (Segmentation:20-25 somites, RNA in situ) PMID:26971580; (Segmentation:5-9 somites, RNA in situ) PMID:26971580; 2 more
- prdm1a (PR domain containing 1a, with ZNF domain): (Segmentation:10-13 somites, RNA in situ) PMID:30200754
- prrx1a (paired related homeobox 1a): (Segmentation:14-19 somites, RNA-seq) PMID:31712603; (Segmentation:20-25 somites, RNA in situ) PMID:31712603
- prrx1b (paired related homeobox 1b): (Segmentation:20-25 somites, RNA in situ) PMID:31712603; (Segmentation:14-19 somites, RNA-seq) PMID:31712603
- rargb (retinoic acid receptor, gamma b): (Segmentation:10-13 somites, RNA in situ) PMID:17195188
- rxraa (retinoid X receptor, alpha a): (Segmentation:14-19 somites, RNA in situ) PMID:17195188
- sacs (sacsin molecular chaperone): (Pharyngula:Prim-5, RNA in situ) PMID:23280630
- sema3d (sema domain, immunoglobulin domain (Ig), short basic domain, secreted, (semaphorin) 3D): (Segmentation:10-13 somites, RNA in situ) PMID:9915572; (Segmentation:10-13 somites, RNA in situ) PMID:16971468
- snai1a (snail family zinc finger 1a): (Segmentation:14-19 somites, RNA-seq) PMID:31712603; (Segmentation:14-19 somites, RNA in situ) PMID:31712603; 1 more
- snai1b (snail family zinc finger 1b): (Segmentation:1-4 somites, RNA in situ) PMID:23028350; (Segmentation:14-19 somites, RNA in situ) PMID:31712603; 5 more
- sox10 (SRY-box transcription factor 10): (Segmentation:1-4 somites, RNA in situ) PMID:23028350; (Segmentation:1-4 somites, RNA in situ) PMID:18417109; 21 more
- sox9b (SRY-box transcription factor 9b): (Segmentation:5-9 somites, RNA in situ) PMID:23028350; (Segmentation:1-4 somites, RNA in situ) PMID:23028350; 4 more
- tfap2a (transcription factor AP-2 alpha): (Segmentation:14-19 somites, RNA in situ) PMID:31645763
- twist1a (twist family bHLH transcription factor 1a): (Segmentation:5-9 somites, RNA in situ) PMID:17567594; (Pharyngula:Prim-5, RNA in situ) PMID:40500755; 1 more
- twist1b (twist family bHLH transcription factor 1b): (Segmentation:1-4 somites, RNA in situ) PMID:17685477; (Segmentation:5-9 somites, RNA in situ) PMID:17567594; 3 more
- zic2a (zic family member 2 (odd-paired homolog, Drosophila), a): (Segmentation:1-4 somites, RNA in situ) PMID:23665173
- zic2b (zic family member 2 (odd-paired homolog, Drosophila) b): (Segmentation:5-9 somites, RNA in situ) PMID:23665173; (Segmentation:1-4 somites, RNA in situ) PMID:23665173

Further genes annotated to more specific terms (38):
csf1ra sumo3a chrna4b hoxb2a dact3a msx1b cers1 nrp1b nf2b neurod4 atic nf2a hand2 mafba sox9a itga5 efnb2a irx7 foxi1 aox5 nrp1a elavl3 sumo1 nr2f2 irx1b
lef1 hoxa2b nrp2b rgs2 nr2f5 hoxb3a tfec pax7b hes4 hdac4 igfbp3 nrp2a sumo2b

Structure: cranial neural crest
Neural crest that is part of the head.
Identifier: ZFA:0001194
Parent terms: is a neural crest
Child terms with annotated genes: trigeminal neural crest (4); neural crest diencephalon (2); neural crest telencephalon (3); neural crest midbrain (7); neural crest hindbrain (10); mandibular neural crest (2); hyoid neural crest (4); migratory cranial neural crest (4); premigratory cranial neural crest (2); cranial neural crest cell (41)
